GO term: S-adenosylmethionine biosynthetic process
Species: Schizosaccharomyces pombe
Database: Gene Ontology annotations
Description: The chemical reactions and pathways resulting in the formation of S-adenosylmethionine, S-(5'-adenosyl)-L-methionine, an important intermediate in one-carbon metabolism.
Identifier: GO:0006556
Synonyms: S-adenosyl methionine biosynthesis; S-adenosyl methionine biosynthetic process; S-adenosylmethionine anabolism; S-adenosylmethionine biosynthesis; S-adenosylmethionine formation; S-adenosylmethionine synthesis
Parent terms: is a sulfur compound biosynthetic process; is a S-adenosylmethionine metabolic process
Aspect: biological process
Evidence codes: IBA biological aspect of ancestor; IEA electronic annotation; IMP mutant phenotype

Genes annotated directly (1):
- sam1 (S-adenosylmethionine synthetase): involved in, IMP PMID:10620770; IEA; IBA
